Compound: PKR Inhibitor
Species: Homo sapiens
Database: DSigDB
Evidence: kinase inhibitor profiling, RBC panel

Targets (45):
- CLK4 (CDC like kinase 4): 9.93% of control activity at 0.5uM
- MYLK2 (myosin light chain kinase 2): 12.04% of control activity at 0.5uM
- STK17A (serine/threonine kinase 17a): 6.82% of control activity at 0.5uM
- STK3 (serine/threonine kinase 3): 3.37% of control activity at 0.5uM
- DYRK1B (dual specificity tyrosine phosphorylation regulated kinase 1B): 11.34% of control activity at 0.5uM
- CDK1 (cyclin dependent kinase 1): 7.62% of control activity at 0.5uM; 7.8% of control activity at 0.5uM
- AURKB (aurora kinase B): 11.08% of control activity at 0.5uM
- GSK3B (glycogen synthase kinase 3 beta): 6.34% of control activity at 0.5uM
- STK26 (serine/threonine kinase 26): 10.77% of control activity at 0.5uM
- NUAK1 (NUAK family kinase 1): 0.75% of control activity at 0.5uM
- CDK6 (cyclin dependent kinase 6): 2.25% of control activity at 0.5uM; 3.99% of control activity at 0.5uM
- CDK2 (cyclin dependent kinase 2): 0.9% of control activity at 0.5uM; 4.13% of control activity at 0.5uM
- STK11 (serine/threonine kinase 11): 13.52% of control activity at 0.5uM
- BRSK2 (BR serine/threonine kinase 2): 10.25% of control activity at 0.5uM
- MELK (maternal embryonic leucine zipper kinase): 4.74% of control activity at 0.5uM
- CLK2 (CDC like kinase 2): 9.96% of control activity at 0.5uM
- MAP4K2 (mitogen-activated protein kinase kinase kinase kinase 2): 10.0% of control activity at 0.5uM
- FLT4 (fms related receptor tyrosine kinase 4): 12.11% of control activity at 0.5uM
- DYRK2 (dual specificity tyrosine phosphorylation regulated kinase 2): 12.09% of control activity at 0.5uM
- HASPIN (histone H3 associated protein kinase): 5.68% of control activity at 0.5uM
- MARK4 (microtubule affinity regulating kinase 4): 12.85% of control activity at 0.5uM
- FLT3 (fms related receptor tyrosine kinase 3): 2.82% of control activity at 0.5uM
- PRKD3 (protein kinase D3): 3.58% of control activity at 0.5uM
- TYK2 (tyrosine kinase 2): 12.35% of control activity at 0.5uM
- PRKD2 (protein kinase D2): 4.17% of control activity at 0.5uM
- MAP4K4 (mitogen-activated protein kinase kinase kinase kinase 4): 5.36% of control activity at 0.5uM
- MAPK3 (mitogen-activated protein kinase 3): 11.56% of control activity at 0.5uM
- GSK3A (glycogen synthase kinase 3 alpha): 2.04% of control activity at 0.5uM
- CDK4 (cyclin dependent kinase 4): 8.3% of control activity at 0.5uM; 6.23% of control activity at 0.5uM
- BRSK1 (BR serine/threonine kinase 1): 10.03% of control activity at 0.5uM
- MKNK1 (MAPK interacting serine/threonine kinase 1): 9.89% of control activity at 0.5uM
- MAP4K5 (mitogen-activated protein kinase kinase kinase kinase 5): 6.41% of control activity at 0.5uM
- RPS6KA6 (ribosomal protein S6 kinase A6): 8.68% of control activity at 0.5uM
- PRKD1 (protein kinase D1): 4.14% of control activity at 0.5uM
- CDK5 (cyclin dependent kinase 5): 0.86% of control activity at 0.5uM; 0.13% of control activity at 0.5uM
- RET (ret proto-oncogene): 10.56% of control activity at 0.5uM
- NTRK3 (neurotrophic receptor tyrosine kinase 3): 6.55% of control activity at 0.5uM
- CDK3 (cyclin dependent kinase 3): -1.59% of control activity at 0.5uM
- LRRK2 (leucine rich repeat kinase 2): 8.5% of control activity at 0.5uM
- PRKG2 (protein kinase cGMP-dependent 2): 3.0% of control activity at 0.5uM
- STK24 (serine/threonine kinase 24): 11.61% of control activity at 0.5uM
- STK4 (serine/threonine kinase 4): 5.51% of control activity at 0.5uM
- MAP3K7 (mitogen-activated protein kinase kinase kinase 7): 11.97% of control activity at 0.5uM
- RPS6KA2 (ribosomal protein S6 kinase A2): 7.84% of control activity at 0.5uM
- ROCK2 (Rho associated coiled-coil containing protein kinase 2): 11.68% of control activity at 0.5uM
